L-amino acid catabolic process
Homo sapiens, Harmonizome dataset GO Biological Process Annotations 2025

Link: http://amigo.geneontology.org/amigo/term/GO:0170035
Set type: biological process
Association: gene-biological process associations from curated gene annotations
Measurement: association by literature curation

Genes (14):
- SDSL (serine dehydratase like)
- UROC1 (urocanate hydratase 1)
- HECA (HECA ribonucleoprotein granule regulator)
- HAL (histidine ammonia-lyase)
- AGXT (alanine--glyoxylate aminotransferase)
- LOC102724560 (cystathionine beta-synthase like)
- HNMT (histamine N-methyltransferase)
- AGXT2 (alanine--glyoxylate aminotransferase 2)
- CDO1 (cysteine dioxygenase type 1)
- SBDS (SBDS ribosome maturation factor)
- CARNMT1 (carnosine N-methyltransferase 1)
- SHMT1 (serine hydroxymethyltransferase 1)
- AMDHD1 (amidohydrolase domain containing 1)
- CARNS1 (carnosine synthase 1)
